Set: Cowpox virus CPXV008 protein (gene: CPXV008 CDS)
Species: Homo sapiens
Database: Enrichr library Virus-Host PPI P-HIPSTer 2020
Set type: human proteins that interact, or are predicted to interact, with a virus or viral protein
Resource: http://phipster.org/

Genes (372):
TRPC6, PSMC1, BCL3, ASAP3, TUBB, NOTCH1, ANKRD52, ANKRD45, TEX14, POTEA, AGAP4, ANKRD65, ASB5, SUMO2, ERBB3, ACBD6, CDK6, ASB13, ANKRD6, BRCA1, CAMTA2, ANKS1A, TANC1, KANK1, IRAK2,
HECTD1, PPP1R12C, ANKRD20A4P, PLA2G6, TUBA1C, GLS, ACAP3, RAI14, ASB15, ASPG, SOWAHC, ANKRD46, PLK2, AGAP1, PPP1CC, ANKFY1, YWHAQ, ANKRD37, CASP2, DAPK1, SOWAHA, BCOR, SMAP2, ANKRD12, A8MYG8,
CDK4, ANKRD30A, PSMD10, PLK3, PPP1R27, KANK2, TRPV6, ANKRD18B, MAPK6, TUBA3C, ANKLE1, ASAP1, SOWAHB, PRKCD, CCDC144A, ANKRD18A, MINK1, CSNK2A1, ANKRD36, OSBPL1A, AGAP3, ANKAR, TUBA8, ANKRD7, ASB3,
NFKB2, TAP2, DGKZ, PSMD4, ARAP3, IBTK, ANKRD54, CASP3, ANKRD49, POTEE, ANKRD34C, HIPK4, ANKRD55, PRKG2, CDKN2A, ANKRD36B, SNCAIP, ZDHHC13, ASB16, ANKRD16, SLF1, ANKRD39, RPS3, CDKN2D, HIPK2,
TRPV3, BANK1, AGAP7P, CASP9, ASB9, ANKMY2, FN1, AURKA, NFKBIZ, TRPA1, CASP7, POTEM, ANKRD62, ASB18, ANKRD33, CSNK1A1, ANKRD26P1, TRPV5, EHMT1, TUBB8, MPHOSPH8, SQSTM1, ANKS4B, ANKIB1, YWHAG,
ANKFN1, ANKRD19P, ANKZF1, ASB2, HACE1, ANK1, PSMD1, UBC, ASZ1, NOTCH2, HSPA5, TRPC4, TP53, MAPK8, ILK, ANKRD30BL, FEM1C, RBPJ, PPP2CA, RELB, ANKRD50, ANKRD29, ANKRD20A3P, CTTNBP2, RNASEL,
ANKRD35, EGFR, PRKACA, RFXANK, ANKRD20A1, ANKRD26, ASB8, USH1G, ANKRD1, CASKIN2, YWHAE, POTEG, ANKS1B, ANKRD20A2P, HSPA4, CASP5, PPP1CB, PRKCQ, NLK, NFKBIE, TUBB2B, ANKRD28, CDC42BPG, SIRT1, ANK2,
ANKHD1, OSTF1, ANKS3, INVS, ACAP2, PPP1R16B, CLPB, ADAP1, TRIM28, ASB14, FYN, ANKDD1A, CDK2, ESPN, TRANK1, MIB2, TRPV4, ANKRD60, PRKAA1, ANKRD24, TRPC1, DGKI, TANC2, TNNI3K, PPP1R13B,
UACA, CASP10, AKT1, SRC, PPP1CA, MAP3K1, CAMTA1, ANKRD9, PPP1R13L, ANKRD13B, CLIP4, ABTB1, AGAP2, POTEB, NOTCH3, MELK, MIB1, TUBA1A, CDKN2C, LRRK2, ARAP2, ACAP1, CASP4, YWHAH, YWHAZ,
PRKCA, ANKEF1, NFKB1, ANKRD20A5P, ANKRD34B, ANKRD53, SHANK1, GRK5, ANKRD44, ASB7, CTNNB1, TONSL, GABPB1, ANKRD66, LIMS2, CDK11B, CDKN2B, ANKRD63, ANKRD34A, ANKRD40, PRICKLE2, PPP1R16A, GSK3B, FANK1, ASAP2,
ETS2, RPS6KA4, POTEC, ANKRD31, TUBB6, MAPK3, GABPB2, MTPN, NFKBIB, ANKRD61, ASB6, APP, BARD1, PPP1R12B, ANKRD23, ANKS6, ANKRD33B, ANKRD17, ERBB4, ZDHHC17, ANKRD42, Q5SRD3, KANK3, POTEF, CDK20,
STX2, POTEH, AGAP11, PLEC, KANK4, PRICKLE1, ANKRD2, NIM1K, SOWAHD, ABTB3, POTEJ, TUBB4B, ERBB2, PSKH1, ABTB2, TUBB4A, ANKRD22, TUBA3E, TRPC5, TUBB2A, GRK1, Q5T2P9, BCORL1, EHMT2, CASP8,
POTEI, NFKBID, NFKBIA, PAK3, ANKDD1B, SHANK3, AGAP5, MYO16, ANKRD36C, A8MQB9, YWHAB, ASB11, ANKRD30B, REL, CASP1, ANKRD13A, NOTCH4, ANKMY1, TNKS2, CILK1, TNKS, RIPK4, ANKRD27, LRRK1, CDK1,
RELA, ANKK1, TNIK, ANKRD20A8P, MAST3, ASB10, ASB1, PLK1, ANKRA2, ANKLE2, CLIP3, ESPNL, CASKIN1, GLS2, MAPK14, FEM1A, HSPA8, ASB12, CDKL3, KIDINS220, ANKRD11, STK33, ANKRD13C, TUBA1B, POTED,
EP300, ANK3, ARAP1, NUDT12, UBD, FEM1B, MAPK1, MAP3K6, GIT2, POTEB2, GPANK1, STAT3, TUBA4B, PRKCI, ATM, ESR1, STAT1, PPP1R12A, ASB4, ANKRD10, SUMO1, CDK11A
